Set: PMC5789885-41467 2017 2812 MOESM4 ESM.xls-Supplementary Data 1-Supplementary Data 1 Non-cardiac Mesoderm And Endoderm-Permissive Differentiation Of EOMES KO hESCs EOMES
Species: Homo sapiens
Database: Enrichr library Rummagene transcription factors
Study: PMC5789885
Set type: gene sets mined from supplementary tables of open-access papers
Resource: https://rummagene.com/

Genes (297):
ABCA8, ABTB3, ACKR3, ACTA2, ADAMTS1, ADAMTS20, ADGRF5, AFAP1L2, AHNAK, AKAP4, AKR1B10, AKR1B15, ALCAM, ALDH1L2, ALPK2, AMOT, ANGPTL2, ANXA1, ANXA8, ANXA8L1, APLP1, ARAP3, ARHGEF3, ASIC1, ATP7B,
ATP8B4, ATP9A, BAALC, BACE2, BAG2, BCL2, BEND6, BGN, BMP5, BPGM, C1QTNF5, CALCRL, CAMK2N1, CARNS1, CAV1, CCDC178, CCNE2, CD34, CD93, CDC42EP5, CDH11, CDH5, CEMIP, CHCHD2, CHCHD2P9,
CHGB, CHSY3, CLDN11, CLDN5, CLIP4, CNRIP1, CNTFR, CNTNAP4, COBLL1, COL14A1, COL15A1, COL1A1, COL1A2, COL3A1, COL4A5, COL4A6, COL5A1, COL5A2, COL6A1, COL6A2, COL6A3, COL6A6, COLEC12, COMMD3, CPE,
CRISPLD2, CRTAC1, CSGALNACT1, CTSO, CUX1, CXCL14, DACH1, DCN, DDR2, DIAPH2, DKK2, DLK1, DLK2, DRD2, DSC3, DSEL, ECSCR, EGFL6, EMILIN1, ENPP1, ENTPD3, EPAS1, ESAM, FBN2, FGF2,
FLRT2, FLRT3, FOSB, FRZB, FXYD5, GAS1, GCA, GFRA3, GIMAP8, GJA4, GNG11, GPC3, GPM6B, GPR183, H2AC25, HAND1, HAPLN1, HECTD2, HMGN2, HOXA10, HOXA13, HOXA5, HOXA9, HOXB5, HOXC4,
HOXC6, HOXD10, HOXD11, HS6ST2, HSPA12B, ICAM2, IFIH1, IFITM1, IFITM3, IGDCC4, IGFBP3, IGFBP5, IL11RA, IL2RB, IRX2, ITGA11, JAKMIP2, JAM2, KCND2, KCNK1, KCNS3, KCTD12, KISS1, LBH, LBR,
LDOC1, LMCD1, LNPEP, LRFN5, LRP4, LRRC32, LRRC3B, LRRC4C, LRRN2, LRRN3, LUM, LY6G6D, MAP1B, MATN2, MDK, MEIS2, MEOX1, MFAP4, MFRP, MGMT, MME, MSX1, NAP1L3, NAP1L5, NCCRP1,
NDNF, NEFM, NELL2, NIBAN1, NID2, NLGN4X, NLGN4Y, NPY, NRP1, NRXN2, NTRK2, NUDT10, NUDT11, ODAD3, OSR1, OTOL1, PALLD, PARM1, PCDH10, PCDH18, PCDH19, PCOLCE, PCOLCE2, PDGFRA, PDGFRB,
PECAM1, PEG10, PITX1, PITX2, PKIA, PKP2, PLAC9, PLAT, PLPP3, PMP22, PON2, POSTN, PRND, PROS1, PRPH, PRPS2, PRR16, PRRX1, PRRX2, PRSS35, PTGER4, RAMP2, RASIP1, REN, RFLNB,
RGCC, RGL1, RGS4, RHOBTB3, RHOU, RIMS2, RNF112, RPS6KA5, RSPO2, RSPO3, RSRP1, S1PR3, S1PR5, SCRG1, SERPINE3, SFRP2, SFRP5, SHE, SLC22A3, SLC39A2, SLC40A1, SLC6A15, SLIT2, SLN, SNAI2,
SPON1, SPRR2A, SPRR2B, SPRR2D, SPRR2E, SPRR2F, SPRR2G, SST, STARD5, STC1, STMN2, STOX1, STRA6, STXBP6, SULF1, SYBU, TAC3, TBX2, TCF21, TEK, TENM4, TENT5A, TFPI, TGFBI, TGFBR3,
TMEFF2, TMEM100, TMEM132B, TMEM151A, TMEM200A, TMEM88, TNNT2, TOGARAM2, TRIM36, TSHZ2, TSPYL2, TWIST1, UST, VIM, WIPF1, WNT2, XYLT1, ZFHX4, ZNF423, ZNF503, ZNF557, ZNF558
